# Dentinogenesis

Organism: Homo sapiens
Source: miEAA, TAM Function precursor

microRNAs (2):
- hsa-mir-424
- hsa-mir-665
